# YY2 (YY2 transcription factor)

Organism: Homo sapiens
Source: ChEA3 tissue library, other lower GI
Content: genes co-expressed with the factor in samples of this tissue

Co-expressed genes (300):
KLRF1 PJVK OR7E162P VPS26A OSTCP1 RP3-468K18.6 KLHDC1 RIMOC1 AC069282.6 RP11-255H23.5 RP11-242D8.2 MATN3 MBLAC2 DCD RP13-210D15.8 VN1R83P SAR1A CATSPERE RP11-258C19.4 SMIM17 BMS1P16 CTD-2623N2.3 FOXD4L5 PCNP RP11-110I1.5
TIGD7 TRIM60P18 RP11-562I5.1 BBS10 RNF146 PMS2P6 ZBTB6 TMEM263 OCLM RP11-562I5.2 RP11-517P14.7 UBE2E1 RP11-611L7.2 RP11-326C3.16 FAM199X RP11-724O16.1 SEC63 CALM2P2 NXT2 RAB5A UBE2D1 RP11-397J20.1 RP11-686D22.3 ZNF878 AC008746.5
RP11-390G14.1 RP4-800G7.3 MTFR2 ZNF726 TRUB1 FGF8 MTATP6P26 ZBTB26 SPCS3 RP11-458F8.1 RAD23B TRAPPC6B ERVFRD-3 CTD-2561J22.2 SOCS4 ZNF449 PIGK TSLIG3B RANP4 UBLCP1 PURB LRRC39 ZNF184 OR10AE1P UFM1
ACTR2 DCUN1D4 AC073415.2 NOXRED1 VN1R81P RP1-7G5.5 PPP6C CCNJ AC087350.1 ZNF25 RP11-478C6.6 SUZ12 RP11-603J24.9 ZNF770 B3GALNT1 RP11-488L18.4 PIGW RP11-210N13.1 PRPS1P2 RP11-585F1.6 MSTN LYSMD3 POLR2KP1 CBFB CTD-2062F14.2
SYNCRIP YIPF6 RECQL CTC-493P15.2 IKZF5 DCAF17 SLC25A36P1 ARL13A GTF2A1 RP11-1365D11.1 SNRPGP14 JRKL AC008914.1 PATE2 ARL15 MTND5P28 TRA2A PAIP1P1 RUMY4 FCF1P2 ERGIC2 YWHAZP4 BNIP3P17 SLC22A16 ELOVL4
YAP1 ZNF670 SEPTIN14 RP11-463D19.2 BMI1 UBE2K TAF13 GOLT1B RP1-39G22.4 ZBTB33 IPO7 C2orf66 AMMECR1 OR51E1 PABIR1 CTAGE7P IMPG1 DENR CGGBP1 RP11-526D8.11 UBE2Q2 RPL31P52 NDFIP1 ALG6 CTD-2331H12.5
ZRANB2 TTC14 RP11-30L15.4 C18orf54 RSL24D1P11 GOLGA8J SGPP1 TMEM170B PPP1CB SSR1 PLEKHG7 SPATA2P1 SYPL1 DCK SCOC POLG2 SCML2P2 EPM2AIP1 RFXAP SPATA31H1 RP11-365F18.6 SPATA9 GOLGA8CP TMED10 IGIP
EIF1AX MTX3 CTC-471J1.10 ZNF326 CDC42 ELOCP19 POLI MAGOH2P ZNF816-ZNF321P ERI1 DSCC1 QKI ZNF502 FMR1 MTND6P21 STAM2 ATG4C UBE2FP3 TMEM167B ZFP2 AC079753.4 DPY19L2P4 RP11-678L1.1 FGFR1OP2 SLC25A36
RP11-814E24.3 AK3P2 ZFP69 STYX LMAN1 RP11-155G14.5 RAB12 RNF139 HSDL1 RRM2B DDX6 LZTFL1 PPP2R5E RP11-454L9.2 OOSP1P2 CBX3P2 SLC68A2P CHORDC1 CARNMT1 BNIP3P39 AL138706.1 ZNF572 RP11-514O12.4 RP3-382I10.7 ZXDB
TMEM167A AC026369.1 TMEM123 KPNA3 PEX3 RP11-586E1.1 RP11-349G13.3 EIF3EP1 RP11-346E8.1 RP11-797H7.1 MTPN MT-ATP8 TMX3 RANBP6 NFYB RP11-410L14.1 INTS13 PAX6 RP11-573M3.3 CHIC1 GTF2H2C_2 CTD-2542C24.14 GMFB AP1S2 PDC
AL109927.1 IMPACT HNRNPA3P12 RP11-382D8.3 NHS TEX30 EIF4EP1 ABCE1 TLCD4-RWDD3 RWDD4 CUL5 CTA-246H3.11 CLK1 CAPZA1 FAM76B HNRNPA3 ZBED8 ZNF92 RP11-728K20.1 RP11-521C10.1 ZNF354A ADSS2 VAMP4 JMY DYNLT2
AACSP1 CTD-2124B8.2 RP11-266L9.3 NAA16 RP3-418A9.3 TAF1A GNPDA2 SET TRMT13 ARL6 TFB2M EXOC5 ATP6AP2 BCAS2 ATAD1 ERLEC1P1 PTGES3 HNRNPH1 MANEA RUMY3 FBXO11 PRPF40A TAS2R10 DNAAF2 AC005776.1
